translation initiation complex
Canis lupus familiaris, Gene Ontology annotations

A ribonucleoprotein complex that contains a ribosome, mRNA, and initiator tRNA; the functional ribosome is at the AUG, with the methionyl/formyl-methionyl-tRNA positioned at the P site.

Identifier: GO:0070992
Parent terms: is a ribonucleoprotein complex; part of cytoplasm
Aspect: cellular component
Evidence codes: IEA electronic annotation

Genes annotated directly (1):
- DENR (density regulated re-initiation and release factor): part of, IEA
